Organism: Homo sapiens
Source: HGNC gene groups

Members (4):
CYP1A1, CYP1A2, CYP1B1, CYP1D1P

Gene group: Cytochrome P450 family 1 (CYP1)
Identifier: HGNC group 1000
Parent terms: subgroup of Cytochrome P450s (CYP)
